presynaptic endocytosis
Homo sapiens, SynGO expert annotations, shown on human orthologs

Identifier: GO:0140238
Parent terms: under process in the presynapse

Genes annotated directly (6):
- AAK1 (AP2 associated kinase 1): (Cultured neurons, RNAi / shRNA, Electrophysiology, Optical physiology) PMID 33376223; (Intact tissue, Antagonist / agonist, Electrophysiology) PMID 33376223
- ARFGAP3 (ARF GTPase activating protein 3): (Cultured neurons, Antibody, Wide-field fluorescence) PMID 24719103
- CALM1 (calmodulin 1): (Intact tissue, Cultured neurons, Genetic transformation, Over-expression, Electron Microscopy, Whole-cell patch clamp, Optical physiology) PMID 31628181
- CALM2 (calmodulin 2): (Intact tissue, Cultured neurons, Genetic transformation, Over-expression, Electron Microscopy, Whole-cell patch clamp, Optical physiology) PMID 31628181
- CALM3 (calmodulin 3): (Intact tissue, Cultured neurons, Genetic transformation, Over-expression, Electron Microscopy, Whole-cell patch clamp, Optical physiology) PMID 31628181
- NECAP1 (NECAP endocytosis associated 1): (Cultured neurons, Non-neuronal tissue, Genetic transformation, Electron Microscopy, Super resolution) PMID 24130457
